mitochondrion organization (GO:0007005)
Drosophila melanogaster, FlyEnrichr library GO Biological Process GeneRIF Predicted zscore

Set type: genes predicted for the term from their co-expression with genes already linked to it

Genes (24):
arm, BubR1, Cap-D2, Cyfip, dome, Eb1, ema, Iswi, Klp61F, kto, Lam, mEFTu1, Myb, Nct, nesd, pav, PPP1R15, RtGEF, scra, sti, Trap1, tsh, XNP, YME1L
